insulin receptor signaling pathway
Sus scrofa, Gene Ontology annotations

The series of molecular signals generated as a consequence of the insulin receptor binding to insulin.

Identifier: GO:0008286
Synonyms: insulin receptor signalling pathway
Parent terms: is a cell surface receptor protein tyrosine kinase signaling pathway; part of cellular response to insulin stimulus
Aspect: biological process
Evidence codes: IBA biological aspect of ancestor; IDA direct assay; IEA electronic annotation

Genes annotated directly (2):
- FOXO1 (forkhead box O1): involved in, IDA PMID:18293098; IBA
- INS (insulin): involved in, IDA PMID:3518947; IDA PMID:7782332; IEA

Genes annotated directly: involved in, IEA (13):
- APC (APC regulator of WNT signaling pathway)
- C2CD5 (C2 calcium dependent domain containing 5)
- DNAI1 (dynein axonemal intermediate chain 1)
- FER (FER tyrosine kinase)
- FOXC2 (forkhead box C2)
- FOXO4 (forkhead box O4)
- INSR (insulin receptor)
- MAPK3 (mitogen-activated protein kinase 3)
- MTCL2 (microtubule crosslinking factor 2)
- PDK2 (pyruvate dehydrogenase kinase 2)
- RAF1 (Raf-1 proto-oncogene, serine/threonine kinase)
- RARRES2 (retinoic acid receptor responder 2)
- SOS2 (SOS Ras/Rho guanine nucleotide exchange factor 2)

Genes annotated directly: involved in, IBA (10):
AKT2, PIK3R3, INSRR, SOCS7, GRB14, PDPK1, GRB10, BCAR3, STXBP4, AKT3

Genes annotated directly: involved in, IEA; IBA (4):
IRS1 IRS2 IRS3 IRS4

Genes annotated directly: involved in, IBA; IEA (6):
GSK3A, GPLD1, PIK3R1, PIK3R2, CAV2, PDK4
